Gene set: protein kinase complex
Species: Homo sapiens
Database: Harmonizome dataset GO Cellular Component Annotations 2025
Description: A protein complex which is capable of protein kinase activity. (Gene Ontology, GO_1902911)
Link: http://amigo.geneontology.org/amigo/term/GO:1902911
Set type: cellular component
Association: gene-cellular component associations from curated gene annotations
Measurement: association by literature curation

Genes (23):
IRS1 TANK RPTOR CAB39L STRADA TRAF3 TBK1 IKBKE MTOR STING1 MAP3K5 NEK10 INSRR INSR RICTOR IGF1R AZIN2 TBKBP1 STK11 STRADB MAPKAP1 MLST8 CAB39
